Organism: Homo sapiens
Source: Enrichr library Rummagene transcription factors
Set type: gene sets mined from supplementary tables of open-access papers
Resource: https://rummagene.com/

Genes (105):
- BCKDHB (branched chain keto acid dehydrogenase E1 subunit beta)
- AKAP9 (A-kinase anchoring protein 9)
- ERG (ETS transcription factor ERG)
- PPP4R1 (protein phosphatase 4 regulatory subunit 1)
- MCRIP2 (MAPK regulated corepressor interacting protein 2)
- MAPRE1 (microtubule associated protein RP/EB family member 1)
- DNAAF10 (dynein axonemal assembly factor 10)
- CDS2 (CDP-diacylglycerol synthase 2)
- TMCC3 (transmembrane and coiled-coil domain family 3)
- AIFM1 (apoptosis inducing factor mitochondria associated 1)
- PIH1D1 (PIH1 domain containing 1)
- GOLIM4 (golgi integral membrane protein 4)
- ECHS1 (enoyl-CoA hydratase, short chain 1)
- SMARCB1 (SWI/SNF related BAF chromatin remodeling complex subunit B1)
- KBTBD7 (kelch repeat and BTB domain containing 7)
- DTX3L (deltex E3 ubiquitin ligase 3L)
- GEMIN7 (gem nuclear organelle associated protein 7)
- SMARCE1 (SWI/SNF related BAF chromatin remodeling complex subunit E1)
- SEC24A (SEC24 homolog A, COPII component)
- COIL (coilin)
- DLST (dihydrolipoamide S-succinyltransferase)
- SMARCD2 (SWI/SNF related BAF chromatin remodeling complex subunit D2)
- VPS33B (VPS33B late endosome and lysosome associated)
- SPACDR (sperm acrosome developmental regulator)
- CIT (citron rho-interacting serine/threonine kinase)
- PRKCI (protein kinase C iota)
- IRF2BP2 (interferon regulatory factor 2 binding protein 2)
- SMARCA4 (SWI/SNF related BAF chromatin remodeling complex subunit ATPase 4)
- DCTN3 (dynactin subunit 3)
- DCTN2 (dynactin subunit 2)
- ZFC3H1 (zinc finger C3H1-type containing)
- POLR2E (RNA polymerase II, I and III subunit E)
- NAXE (NAD(P)HX epimerase)
- EEF1D (eukaryotic translation elongation factor 1 delta)
- SQSTM1 (sequestosome 1)
- DCAF1 (DDB1 and CUL4 associated factor 1)
- LACTB (lactamase beta)
- CAMK2D (calcium/calmodulin dependent protein kinase II delta)
- RPA1 (replication protein A1)
- WDR11 (WD repeat domain 11)
- BAIAP2 (BAR/IMD domain containing adaptor protein 2)
- SARM1 (sterile alpha and TIR motif containing 1)
- PRKAR1A (protein kinase cAMP-dependent type I regulatory subunit alpha)
- SAMD1 (sterile alpha motif domain containing 1)
- OGFR (opioid growth factor receptor)
- PAFAH1B2 (platelet activating factor acetylhydrolase 1b catalytic subunit 2)
- KEAP1 (kelch like ECH associated protein 1)
- TRIM33 (tripartite motif containing 33)
- PYCR1 (pyrroline-5-carboxylate reductase 1)
- BCL7B (BAF chromatin remodeling complex subunit BCL7B)
- PHKA2 (phosphorylase kinase regulatory subunit alpha 2)
- CIZ1 (CDKN1A interacting zinc finger protein 1)
- PCNT (pericentrin)
- STRN4 (striatin 4)
- LDAF1 (lipid droplet assembly factor 1)
- GOLGA4 (golgin A4)
- DCTN5 (dynactin subunit 5)
- HSD17B4 (hydroxysteroid 17-beta dehydrogenase 4)
- GIT1 (GIT ArfGAP 1)
- ARHGEF7 (Rho guanine nucleotide exchange factor 7)
- SUCLG2 (succinate-CoA ligase GDP-forming subunit beta)
- GEMIN6 (gem nuclear organelle associated protein 6)
- YEATS2 (YEATS domain containing 2)
- RPA3 (replication protein A3)
- SRI (sorcin)
- GOLGA2 (golgin A2)
- OSBPL11 (oxysterol binding protein like 11)
- PYCR2 (pyrroline-5-carboxylate reductase 2)
- ARID1A (AT-rich interaction domain 1A)
- DAG1 (dystroglycan 1)
- RPA2 (replication protein A2)
- NIPSNAP2 (nipsnap homolog 2)
- PDE4DIP (phosphodiesterase 4D interacting protein)
- GFPT1 (glutamine--fructose-6-phosphate transaminase 1)
- PANK4 (pantothenate kinase 4 (inactive))
- STOML2 (stomatin like 2)
- SLC4A7 (solute carrier family 4 member 7)
- SMARCC1 (SWI/SNF related BAF chromatin remodeling complex subunit C1)
- SYNGR2 (synaptogyrin 2)
- ACTL6A (actin like 6A)
- GEMIN8 (gem nuclear organelle associated protein 8)
- HGS (hepatocyte growth factor-regulated tyrosine kinase substrate)
- RIF1 (replication timing regulatory factor 1)
- FBXO11 (F-box protein 11)
- EIF4G1 (eukaryotic translation initiation factor 4 gamma 1)
- NARS1 (asparaginyl-tRNA synthetase 1)
- DPF2 (double PHD fingers 2)
- NUDT16L1 (nudix hydrolase 16 like 1)
- SMARCC2 (SWI/SNF related BAF chromatin remodeling complex subunit C2)
- PRKAR2A (protein kinase cAMP-dependent type II regulatory subunit alpha)
- CARS1 (cysteinyl-tRNA synthetase 1)
- OSBPL10 (oxysterol binding protein like 10)
- DBT (dihydrolipoamide branched chain transacylase E2)
- TMEM160 (transmembrane protein 160)
- SHMT1 (serine hydroxymethyltransferase 1)
- ERP29 (endoplasmic reticulum protein 29)
- OSBPL9 (oxysterol binding protein like 9)
- ANXA7 (annexin A7)
- PARP9 (poly(ADP-ribose) polymerase family member 9)
- ANKRD40 (ankyrin repeat domain 40)
- HEXIM1 (HEXIM P-TEFb complex subunit 1)
- PDE8A (phosphodiesterase 8A)
- USP40 (ubiquitin specific peptidase 40)
- CDK9 (cyclin dependent kinase 9)
- DCTN4 (dynactin subunit 4)

Set: PMC8770127-41586 2021 4246 MOESM14 ESM.xlsx-Extended Figure 5d-ERG Interactome ERG
Study: PMC8770127
